hsa-miR-656
Homo sapiens, Harmonizome dataset TargetScan Predicted Nonconserved microRNA Targets

microRNA 656. microRNAs (miRNAs) are short (20-24 nt) non-coding RNAs that are involved in post-transcriptional regulation of gene expression in multicellular organisms by affecting both the stability and translation of mRNAs. miRNAs are transcribed by RNA polymerase II as part of capped and polyadenylated primary transcripts (pri-miRNAs) that can be either protein-coding or non-coding. The primary transcript is cleaved by the Drosha ribonuclease III enzyme to produce an approximately 70-nt stem-loop precursor miRNA (pre-miRNA), which is further cleaved by the cytoplasmic Dicer ribonuclease to generate the mature miRNA and antisense miRNA star (miRNA*) products. The mature miRNA is incorporated into a RNA-induced silencing complex (RISC), which recognizes target mRNAs through imperfect base pairing with the miRNA and most commonly results in translational inhibition or destabilization of the target mRNA. The RefSeq represents the predicted microRNA stem-loop. [provided by RefSeq, Sep 2009] (NCBI Entrez Gene Database, 724026)

Link: http://www.targetscan.org/cgi-bin/targetscan/vert_70/targetscan.cgi?mirg=hsa-miR-656
Set type: microRNA
Association: target gene-microRNA associations predicted using nonconserved miRNA seed sequences
Measurement: association by computational motif search

Genes (597):
SSH1, BCCIP, NPIPB3, CXCL5, FGD6, RINL, FBXO8, RUFY2, FAM177B, ZNF714, CEACAM1, TLR4, HADH, INSC, RAB11FIP2, ARFIP2, C7orf57, CD44, REV3L, NPIPB5, DCAF13, NPIPA1, METTL25, MRPL57, RCOR3,
UGT2B17, SMIM17, STXBP4, SNAP25, SLC35G2, UGT2B28, TCP10L2, ANAPC10, ANKRD18A, AQR, AKT1, FASLG, MSH4, TMEM65, ACAN, RAB12, ALG13, SLFN11, HSPBAP1, GIGYF2, ERICH4, SP3, CAVIN4, B4GALT1, ATR,
SLC33A1, DYNC2H1, PHACTR2, ABCA5, NIFK, HNRNPA0, TRAPPC13, RGS2, BAG3, SLC9B1, ASCC3, PIGO, ATXN7L1, CLDN22, PDHB, PROCR, CELA2A, PYHIN1, AQP4, TBC1D19, PAK1IP1, SYN3, ZNF621, DACT1, SPO11,
AK3, ODF2L, ISCA1, GRTP1, BDH2, NCALD, UTP20, ANGPTL5, PPDPFL, SPATA9, LRRC15, FAM13B, PTGS2, MLF1, RAB30, TMC8, COL4A3, AICDA, PLD5, CFAP119, USP45, OSMR, TYW1B, GOLGA8A, C15orf40,
REDIC1, DISC1, NOTCH2, GOLGA8B, TPK1, RAPGEF5, NKIRAS1, LRP1B, TMEM161B, CYP2B6, C1orf146, ABCE1, TIMCC, OIP5, SLCO1B3, TTC8, KYNU, ATG2B, ZNF471, UQCC6, APOOL, PNLIPRP3, SCAP, TDRD7, MMP8,
LRRC31, CAPZA2, TXNDC16, UGT2A1, RCN2, SGPP1, PRDM5, TMEM69, USPL1, WDR20, SOCS4, ZFP30, SUV39H2, MBD2, FYB2, TRIP13, DDIAS, NOL3, UGT2A2, CCDC141, NT5C3A, DIPK2A, CHST2, BKGD, CXCL8,
PNISR, TPST1, TMF1, NUDT7, TMEM74, PTGER4, PIK3C2A, SSH2, EXOC1, CENPK, PCDHB9, SNX4, IL1RAP, NETO1, N4BP2, CD226, GDPD1, ZNF804A, TRIM38, DSC3, LAMA2, PANK1, KLHL4, TSPAN2, TMEM106B,
CHCHD4, CTH, MYOT, FAS, TAS2R20, MKRN3, FECH, MATN3, GIMAP2, TEX12, FBXO36, CAVIN2, MXRA5, ANO5, MAP2, ZSCAN9, CPED1, DNAH14, POGLUT3, UBA3, CCNC, HTR1F, ZFY, OLFM3, PLD6,
ERCC6L2, MAP3K2, PPM1A, ZNF568, RBM44, C5orf47, PKHD1, UBE2V2, XRN1, SH3BGRL2, FSD1L, USP33, PRRG1, ERI1, EGFL6, VAPA, PPP2R5A, MCTS1, SLC13A1, LAMP3, SEC23A, USP51, GASK1B, GLUD1, NEK7,
C19orf12, CUBN, CCDC170, TDG, C16orf46, CD36, CHST7, CNTN4, MRO, BTBD7, GATA3, TRIM8, LSM8, UBE2K, STX16, XKRY, GCSAM, OR2C3, CDC42EP3, ARHGAP40, VPS29, SCEL, FBXO4, VAMP4, CELA2B,
PTGR3, GEMIN5, SKIC3, PAGE2, CCDC169, LRRC34, CAPRIN1, GPR155, BBS10, ANKRD7, SF3A1, KLHL7, SLITRK4, XKRYP7, PAGE2B, RFX5, SUPT20H, ZC3H6, TECPR2, POLK, NPY1R, FBXO48, CDC14A, ZNF607, SLC35D3,
KCNN3, WDR27, LRRC57, PALLD, MSR1, TCIM, SLC46A1, IRF6, TMEM71, KLRC4, SDR16C5, DARS2, F9, RAB9B, IMPA1, SLC39A8, DRAM1, RIDA, PDE7B, GCFC2, ALG10B, C1QTNF3, C12orf75, CREBZF, DPYD,
CYP51A1, TRPA1, GABRA5, NAAA, FHIP2A, MBL2, ZBTB35, COL12A1, ARHGEF28, SLC25A30, APAF1, GID4, ZNF624, TNFSF9, USP12, PSMA1, OCIAD1, VWA8, DYNLT3, RASGRP1, KLF4, RAB22A, GABRP, VPS13C, CYBB,
ABCD3, TMED10, PLOD2, AHR, CTAGE1, FSHB, SLITRK3, HSDL1, KRTAP4-5, ZNF333, SLC35A3, MAB21L1, SOCS5, FLT3, DR1, MAP9, AGL, CMPK2, HRH4, NFAT5, ZNF740, ZDHHC5, LOC100506688, HECW2, RNMT,
LRP5L, TBC1D8B, PLSCR4, ZNF30, QRSL1, MYD88, NXT2, AZIN1, TMPRSS3, GNAT1, SENP6, TSFM, ACTR8, BMP3, AGGF1, DELE1, COX11, TMEM64, RHBDF2, DMXL1, DHFR, MYO1B, C8orf34, MAMDC2, HMCN1,
COL4A4, HTATSF1, SPMAP2, ZNG1A, ZNG1B, RBM11, ZNG1E, TTC29, GBE1, SERPINA7, SOWAHC, HNF4G, ZNG1C, ZNF850, UTY, SLC38A6, TPR, NBPF15, SEPSECS, CYP4F2, EPHB2, PAX4, LYZ, ABHD10, RARRES1,
CNBP, HOXB4, PPP4R4, UBE2E2, BCO2, OLFML2B, INTU, INPP5D, SASS6, RXRG, MYBPC1, CNTLN, IDS, ZNF569, FGG, MTMR12, CCT4, FAM117B, NBPF11, CDC42BPB, EPCIP, TRMT13, TMEM229A, MRPL42, FYB1,
SKAP2, RNF128, ZNF20, C2CD5, LMOD3, SC5D, ERO1A, LIN9, PCDHAC1, PTAR1, KRTAP20-3, PEX1, RNF115, THSD7B, CTBS, CLDN11, ETFRF1, SLAMF8, CLVS2, MCTP1, MED17, ZNF492, A1CF, ATP8A1, FZD6,
RPS6KA5, DNAJB4, GALNT12, TAFA1, HEATR1, THAP2, MED21, UPRT, LIG4, ELF1, MMACHC, TTF2, SCG3, SLC25A21, ETS2, BTLA, DNAJB7, CSTF3, PTBP2, PEX5L, SGK3, ASB5, CIAO2A, CCDC190, DGKB,
WDR11, SERPINI1, RNF180, KANSL1L, MAPK9, TLR10, VCPIP1, POPDC3, ARL13B, FBXO43, GFRAL, ABCA9, ERAP2, AMMECR1, RNFT1, ABCC6, MAGEB6, ATP11A, UBXN2B, SVEP1, TBX22, HEPH, COLEC12, TTPA, PRKG2,
RMI1, FRMD6, LMBRD2, S100A2, ZNF676, ZNF546, TRIM61, C8orf44-SGK3, ZBED11, C3orf80, TDRKH, HBP1, SLC2A13, CLXN, MARK3, C21orf91, MATCAP1, ENO4, CHRNA5, SUCLG2, PPP1R2, GRM5, EXD1, CARF, EIF1AX,
TNFSF11, SLC25A31, DMRT3, RAB3GAP2, PCSK1, ALDH5A1, TSPYL6, LRRC7, CCL8, UAP1, AGPAT5, APBB2, C1QTNF2, NSL1, GNAI1, PTPRE, QKI, SLC45A2, ZXDC, B4GALT6, PRKCH, FPGT, CNKSR2, NAP1L3, C1orf210,
SAMD12, ZNF329, PJA2, THAP5, ANP32E, TTLL13, RO60, SPAG16, NR3C1, LRIF1, GINS1, DPY19L4, BET1, CASS4, RAI2, COPS7A, MTDH, TMEM218, RBM19, HINT3, ANKRD6, PSTK, PRKG1, ZNF585B, SEMA6D,
CCDC68, TLCD4, DDHD2, HIGD1A, VPREB3, IL1A, BORCS7, C9, MMP12, DNAJB3P, SART3, ST8SIA1, TMEM237, CPNE8, POFUT3, PRKCB, SPAG6, BCAS2, RFC5, ZNF180, CNOT4, PAIP1
